Phenotype: Mastoiditis
Species: Homo sapiens
Database: Human Phenotype Ontology gene annotations
Description: Infection of the mastoid air cells, arising as a complication of otitis media or occurring in the context of unusual susceptibility to infection.
Identifier: HP:0000265
Parent terms: is a Abnormal mastoid morphology

Genes with this phenotype in their diseases (10):
- DOCK11 (dedicator of cytokinesis 11): autoinflammatory disease, multisystem, with immune dysregulation, X-linked (OMIM:301109, 1/4)
- IRF4 (interferon regulatory factor 4): immunodeficiency 131 (OMIM:621097, 1/1)
- ITPR3 (inositol 1,4,5-trisphosphate receptor type 3): immunodeficiency 133 (OMIM:621254, 3/3)
- MALT1 (MALT1 paracaspase): combined immunodeficiency due to MALT1 deficiency (OMIM:615468, 2/2)
- NBN (nibrin): Nijmegen breakage syndrome (OMIM:251260)
- PAX1 (paired box 1): otofaciocervical syndrome 2 (OMIM:615560, occasional)
- RAG1 (recombination activating 1): severe combined immunodeficiency, autosomal recessive, T cell-negative, B cell-negative, NK cell-positive (OMIM:601457)
- RAG2 (recombination activating 2): severe combined immunodeficiency, autosomal recessive, T cell-negative, B cell-negative, NK cell-positive (OMIM:601457)
- SLC39A14 (solute carrier family 39 member 14): hyperostosis cranialis interna (OMIM:144755, very rare)
- TPP2 (tripeptidyl peptidase 2): immunodeficiency 78 with autoimmunity and developmental delay (OMIM:619220, 1/4)
